# Golgi to plasma membrane transport

Organism: Arabidopsis thaliana
Source: Gene Ontology annotations
Aspect: biological process
Evidence codes: IBA biological aspect of ancestor; IEA electronic annotation; IMP mutant phenotype; IPI physical interaction

The directed movement of substances from the Golgi to the plasma membrane in transport vesicles that move from the trans-Golgi network to the plasma membrane. Golgi to plasma membrane transport precedes exocytosis.

Genes annotated directly (7):
- ACT7 (actin 7): involved in, IMP PMID:27803190
- ALA3 (aminophospholipid ATPase 3): involved in, IMP PMID:28434950
- AT5G12350 (Regulator of chromosome condensation (RCC1) family with FYVE zinc finger domain-containing protein): involved in, IPI with GN PMID:35013279
- EXO84B (exocyst complex component 84B): involved in, IMP PMID:27803190; IBA
- SEC15A (exocyst complex component sec15A): involved in, IEA
- SEC15B (exocyst complex component sec15B): involved in, IEA
- SEC8 (subunit of exocyst complex 8): involved in, IEA

Genes annotated directly: involved in, IBA (5):
AT1G10180 AT1G10385 DAW1 SEC3A SEC3B

Further genes annotated to more specific terms (5):
SYP41, SYP43, SYP42, NSF, AT3G60860

Identifier: GO:0006893
Synonyms: Golgi to plasma membrane vesicle-mediated transport
Parent terms: is a post-Golgi vesicle-mediated transport; is a vesicle-mediated transport to the plasma membrane
Child terms with annotated genes: Golgi to plasma membrane protein transport (5)
